Organism: Homo sapiens
Source: Harmonizome dataset ENCODE Transcription Factor Binding Site Profiles
Set type: transcription factor binding site profile
Association: gene-transcription factor binding site profile associations by binding of transcription factor near transcription start site of gene in cell line
Measurement: transcription factor DNA-binding by ChIP-seq

Genes (191):
SERPINA3, CKAP2L, NR2F2, H2BC11, H2AC6, CRNDE, C1QTNF6, HJURP, H2AX, CBX3, RCCD1, SALL4, DYRK1A, GAS2L3, PLD1, PRR11, RACGAP1, NUCKS1, CENPF, C18orf63, CCDC159, FREM2, LRTOMT, KIF18B, NT5DC3,
TMEM205, HMGB2, GPSM2, SNORD114-3, DSCAM-AS1, ATF7IP, ZBTB7B, SNORD114-1, AGR3, CKAP5, SNORA11B, PIK3R3, NUF2, CDC42BPG, NEK2, H2BC17, DOK7, ANKRD1, LOC647323, CFAP144, FOXA1, TRAF4, CDKN3, SKA2, TRIM59,
UBE2C, HMGA1P7, CUEDC1, HES1, ADARB1, MIR3193, ANXA3, LOC100130880, CDKN2C, MDC1, FBXO5, SULT2B1, MISP, PTTG1, LINC01555, GREB1, SACK1D, TUBA1C, CDCA2, LINC00862, ASXL1, KNSTRN, PIF1, H2BC4, RNF26,
ARL6IP1, H2AC11, TTF2, MIR3652, HP1BP3, TARP, RDX, NEAT1, KRTAP2-1, FZR1, HNRNPA2B1, TUBB4B, H3C8, CKAP2, GPRC5A, BATF, CENPA, BRD8, CDKN2D, MIR4648, GTSE1-DT, KRTAP3-2, NEK10, EPS8, KIF20A,
SIGLEC5, KPNA2, TKTL2, AGR2, RAD21-AS1, ITGB2, ID1, H2BC10, RHEB, TPD52L1, H2AC17, CDC20, H2AC4, RBL2, INCENP, CDC25B, MZT1, ZNRF1, RAD21, PDZK1, KCNG3, MXD3, MKI67, PA2G4P4, PLK1,
TPX2, UBE2S, CYSRT1, KCTD9, KIF11, APOLD1, CCN5, TRIQK, DYNLL2, UBALD2, KRTAP3-1, HSP90B1, MACC1, H3C6, MIR4429, SEMA3C, CCNA2, MIR3610, NCAPH, H3C2, MS4A7, SNHG10, UBE2T, CCNB2, SSR4P1,
CCNB1, ZBBX, ADGRF4, SIRT4, SYT8, NUMA1, CCNF, CALM2, TMEM105, TROAP, BORA, ABCA12, ASPM, ZDHHC20, NFE2L2, SCARNA13, GRHL2, PPM1B, PRC1, SNORD114-2, TFF1, SRI, RNF223, GSTP1, SYTL5,
GTSE1, RGS5, NEURL1B, GLRX5, KLHL5, TTC41P, LMNB1, MGP, CDK1, KIF23, SGK3, MAP1LC3B2, ESR1, RNF224, PHF19, LOC100130264

Gene set: FOXM1_MCF-7_hg19_2
